Organism: Sus scrofa
Source: Gene Ontology annotations
Aspect: biological process
Evidence codes: IBA biological aspect of ancestor; IEA electronic annotation

Genes annotated directly (2):
- AP3S1 (adaptor related protein complex 3 subunit sigma 1): involved in, IEA
- AP3S2 (adaptor related protein complex 3 subunit sigma 2): involved in, IEA

Genes annotated directly: involved in, IBA (7):
AP1M2, VTI1A, AP3D1, AP1M1, AP3M1, AP2M1, VTI1B

Further genes annotated to more specific terms (11):
M6PR, LAMP1, AP4M1, CLN3, CCDC91, AP1G1, LAPTM5, RBSN, GAK, ANKFY1, IGF2R

GO term: Golgi to vacuole transport
The directed movement of substances from the Golgi to the vacuole.
Identifier: GO:0006896
Synonyms: Golgi to vacuole vesicle-mediated transport
Parent terms: is a post-Golgi vesicle-mediated transport; is a vacuolar transport
Child terms with annotated genes: Golgi to lysosome transport (11)
